RBBP7
Homo sapiens, Harmonizome dataset Pathway Commons Protein-Protein Interactions

retinoblastoma binding protein 7. This protein is a ubiquitously expressed nuclear protein and belongs to a highly conserved subfamily of WD-repeat proteins. It is found among several proteins that binds directly to retinoblastoma protein, which regulates cell proliferation. The encoded protein is found in many histone deacetylase complexes, including mSin3 co-repressor complex. It is also present in protein complexes involved in chromatin assembly. This protein can interact with BRCA1 tumor-suppressor gene and may have a role in the regulation of cell proliferation and differentiation. Two transcript variants encoding different isoforms have been found for this gene. [provided by RefSeq, Nov 2010] (NCBI Entrez Gene Database, 5931)

Link: http://www.ncbi.nlm.nih.gov/gene/5931
Set type: interacting protein
Association: protein-protein associations from low-throughput or high-throughput protein-protein interaction data
Measurement: association by data aggregation

Genes (1633):
AAK1, ABCB10, ABCD3, ABCE1, ABCF1, ABCF3, ABLIM1, ABLIM3, ACACA, ACADM, ACBD5, ACIN1, ACOT8, ACOX1, ACTB, ACTC1, ACTG1, ACTG2, ACTL6A, ACTN1, ACTN4, ACTR1A, ACTR2, ACTR3, ADH5,
ADNP, ADRM1, ADSS2, AEBP2, AFG2A, AFG2B, AGK, AGPS, AGRN, AHCYL2, AHDC1, AHNAK, AIFM1, AIMP1, AIMP2, AKAP8, AKAP8L, ALB, ALDH3A2, ALG1, ALKBH7, ALYREF, ANAPC1, ANAPC2, ANAPC7,
ANKHD1, ANKRD13A, ANKRD17, ANLN, ANP32A, ANXA1, ANXA11, ANXA2, ANXA6, ANXA7, AP1B1, AP1G1, AP2A1, AP2B1, AP2M1, AP2S1, AP3B1, APBB1IP, API5, APOB, APPL1, APPL2, AQR, ARAP1, ARCN1,
ARF4, ARF5, ARFGEF2, ARFIP1, ARG1, ARGLU1, ARHGEF1, ARHGEF2, ARID1A, ARID4A, ARID4B, ARID5B, ARPC1A, ARPC2, ARPC3, ARPC4, ARPC5, ARSB, ASAH1, ASF1A, ASF1B, ASH2L, ASPH, ASXL1, ASXL2,
ATAD3A, ATG10, ATG3, ATG4B, ATG7, ATM, ATP1A1, ATP2A2, ATP5F1A, ATP5F1B, ATP5F1C, ATP5MF, ATP5MK, ATP5PO, ATP9A, ATR, ATRX, ATXN10, AURKA, AURKB, AZI2, BABAM1, BAG2, BANF1, BAP1,
BAZ1A, BBX, BCAP31, BCAS2, BCL11A, BCL11B, BCL7A, BCL7C, BCLAF1, BEND3, BID, BLM, BMP2K, BPTF, BRCA1, BRCA2, BRD2, BRD4, BRD7, BRD8, BRI3BP, BRIX1, BRMS1, BRMS1L, BSG,
BTAF1, BUB1, BUB1B, BUB3, BZW1, BZW2, CAD, CALCOCO2, CALR, CAMK1D, CAMK2D, CAMK2G, CAMKK2, CAND1, CANX, CAPG, CAPRIN1, CAPZA1, CAPZB, CARD10, CAT, CAVIN1, CBLB, CBR1, CBX1,
CBX3, CBX5, CCDC47, CCDC85C, CCM2L, CCNB1, CCNT1, CCT2, CCT3, CCT4, CCT5, CCT6A, CCT7, CCT8, CD59, CD8A, CDC16, CDC20, CDC23, CDC27, CDC37, CDC42EP1, CDC5L, CDC73, CDCA8,
CDIPT, CDK1, CDK12, CDK2AP1, CDK2AP2, CDK3, CDK4, CDK9, CDKN2A, CDKN2AIP, CDYL, CENPA, CENPF, CEP170, CEPT1, CFL1, CFL2, CHAF1A, CHAF1B, CHAMP1, CHD1L, CHD2, CHD3, CHD4, CHD7,
CHD8, CHEK1, CHERP, CHLSN, CHMP2A, CHMP4A, CHRAC1, CKAP4, CKAP5, CLASP1, CLINT1, CLN6, CLP1, CLPP, CLPX, CLTC, CNNM3, CNOT1, CNOT10, CNOT12, CNOT3, COL8A1, COMT, COPA, COPB1,
COPB2, COPE, COPG1, COPG2, COPS2, COPS3, COPS4, COPS5, COPS6, COPS8, CORO1B, CORO1C, COXFA4, CPNE3, CPSF1, CPSF2, CPSF3, CPSF4, CPSF7, CREBBP, CSE1L, CSK, CSNK2A1, CSNK2B, CSTF3,
CTBP1, CTBP2, CTNNA1, CTNND1, CTTN, CUL1, CUL4A, CWC15, CYB5R3, DAPK3, DARS1, DAXX, DBN1, DCAF1, DCAF11, DCAF8, DCD, DCK, DCTN1, DCTN2, DDA1, DDB1, DDOST, DDR1, DDX1,
DDX17, DDX18, DDX19A, DDX19B, DDX20, DDX21, DDX23, DDX27, DDX39A, DDX39B, DDX3X, DDX41, DDX42, DDX46, DDX47, DDX5, DDX50, DDX54, DDX6, DECR1, DEK, DEPDC7, DFFA, DHX15, DHX30,
DHX8, DHX9, DIAPH1, DIAPH3, DIDO1, DKC1, DLAT, DLD, DLST, DMAP1, DNAH2, DNAJA1, DNAJA2, DNAJA4, DNAJB1, DNAJB11, DNAJC10, DNAJC13, DNAJC9, DNM1L, DNM2, DNMT3B, DNTTIP1, DOCK1, DOCK2,
DOCK5, DOCK8, DPF2, DPM1, DPY19L1, DPY19L3, DRG1, DSC1, DSG1, DSN1, DSP, DST, DTYMK, DUT, DYNC1H1, DYNC1I2, DYNC1LI1, DYNC1LI2, DYNLL1, EBNA1BP2, ECPAS, ECT2, EDC4, EEA1, EED,
EEF1A1, EEF1A1P5, EEF1A2, EEF1D, EEF1G, EEF2, EEFSEC, EFTUD2, EGFR, EHD1, EHD4, EHMT1, EHMT2, EIF2B4, EIF2D, EIF2S1, EIF2S2, EIF2S3, EIF3A, EIF3B, EIF3C, EIF3D, EIF3E, EIF3F, EIF3G,
EIF3H, EIF3I, EIF3L, EIF4A1, EIF4A2, EIF4A3, EIF4G1, EIF4G2, EIF4G3, EIF5B, ELAVL1, ELF2, ELOC, ELP1, EMD, EMSY, ENAH, ENO1, EP400, EPB41L3, EPB41L5, EPPK1, EPRS1, EPS8L2, ERAL1,
ERCC1, ERCC6L, ERP44, ESD, ESR1, ESYT2, ETF1, ETV6, EWSR1, EXOC1, EXOC2, EXOC3, EXOC4, EXOC5, EXOC7, EXOSC10, EXOSC6, EZH1, EZH2, EZR, FAF1, FAF2, FAM120A, FANCD2, FANCI,
FAR1, FASN, FBXO22, FEN1, FER, FERMT1, FHOD1, FIP1L1, FKBP14, FKBP8, FLG2, FLII, FLNA, FLNB, FMR1, FOXK1, FOXK2, FSCN1, FTSJ3, FUBP1, FUS, FYTTD1, G3BP1, G3BP2, GAK,
GANAB, GAPDH, GATAD1, GATAD2A, GATAD2B, GCDH, GCN1, GEMIN2, GEMIN4, GEMIN5, GEMIN6, GEMIN7, GFUS, GLI1, GLI3, GLUD1, GLYR1, GMFB, GMPS, GNA14, GNAS, GNB1, GNB2, GNB3, GNB4,
GNL2, GNL3, GOLGA2, GOLGB1, GOLPH3, GPRC5A, GPS1, GPS2, GRB2, GRWD1, GSDME, GSE1, GSK3A, GSK3B, GSN, GSPT1, GSTM1, GSTM3, GSTP1, GTF2B, GTF2I, GTF3C1, GTF3C2, GTF3C3, GTF3C4,
GTF3C5, GTF3C6, GTPBP1, GTPBP4, GULP1, GYS1, H1-1, H2AB1, H2AC1, H2AC12, H2AC13, H2AC14, H2AC19, H2AC20, H2AC21, H2AC25, H2AC4, H2AC6, H2AC7, H2AX, H2AZ1, H2BC1, H2BC11, H2BC12, H2BC12L,
H2BC13, H2BC14, H2BC15, H2BC17, H2BC18, H2BC21, H2BC26, H2BC3, H2BC5, H2BC7, H2BC9, H3-3A, H3-4, H3C15, H3C2, H4C6, HACD3, HACL2, HADHA, HADHB, HAT1, HAUS5, HAUS7, HAX1, HBS1L,
HCFC1, HDAC1, HDAC2, HDAC3, HDAC5, HDAC6, HDIP1, HDLBP, HEATR1, HEBP1, HELLS, HIC2, HIGD1A, HIP1R, HIRA, HJURP, HLA-B, HLTF, HMG20A, HMG20B, HMGB1, HNRNPA0, HNRNPA1, HNRNPA1L2, HNRNPA2B1,
HNRNPA3, HNRNPAB, HNRNPC, HNRNPD, HNRNPDL, HNRNPF, HNRNPH1, HNRNPH2, HNRNPK, HNRNPL, HNRNPM, HNRNPR, HNRNPU, HNRNPUL1, HNRNPUL2, HRNR, HSD17B12, HSD17B4, HSP90AA1, HSP90AB1, HSP90B1, HSPA12A, HSPA1B, HSPA1L, HSPA4,
HSPA4L, HSPA5, HSPA6, HSPA8, HSPA9, HSPB1, HSPBP1, HSPD1, HSPE1, HSPH1, HTATSF1, HTR4, HTRA1, HUWE1, HYOU1, IARS1, IDH1, IDH2, IDS, IFIH1, IFIT1, IFIT3, IGF2BP1, IGF2BP3, IK,
IKBKE, IKZF1, IKZF2, ILF2, ILF3, ILK, IMMT, IMPDH2, INCENP, ING1, ING2, INTS1, INTS12, INTS13, INTS3, INTS6, INTS8, IPO4, IPO5, IPO7, IPO8, IPO9, IQGAP1, IRS4, ITGB4,
ITPK1, ITPR3, JARID2, JUP, KANSL1, KARS1, KDELR2, KDM1A, KDM1B, KDM5A, KDM5B, KHDRBS1, KIF11, KIF21A, KIF27, KIF2C, KIF4A, KIFBP, KLB, KMT2D, KNL1, KPNA1, KPNA2, KPNA3, KPNA4,
KPNA6, KPNB1, KRT1, KRT10, KRT13, KRT14, KRT15, KRT16, KRT17, KRT18, KRT19, KRT2, KRT4, KRT5, KRT6A, KRT6B, KRT7, KRT73, KRT77, KRT78, KRT8, KRT80, KRT9, KTI12, KTN1,
LACTB, LAGE3, LAMB2, LARP1, LARP4, LARP4B, LARS1, LAS1L, LDLRAP1, LENG9, LETM1, LGALS3BP, LIMA1, LIMS1, LIMS2, LMNA, LMNB1, LMO7, LONP1, LPCAT1, LRCH4, LRIF1, LRRC1, LRRC40, LRRC47,
LRRFIP2, LRRK2, LRWD1, LUC7L2, LUC7L3, LUZP1, LUZP2, LYAR, LYPLAL1, LYZ, LZTR1, MACF1, MAD1L1, MAD2L1, MAGED1, MAGED2, MAGEE2, MAIP1, MAP1B, MAP1LC3B2, MAP2K2, MAP2K3, MAP2K4, MAP2K7, MAP3K11,
MAP7, MAP7D3, MAPK14, MAPK8, MARK1, MARK2, MARK3, MARK4, MARS1, MAT2A, MATR3, MAU2, MBD2, MBD3, MBD3L1, MBD3L2, MCM2, MCM4, MCM6, MCM7, MDN1, MED12, MED12L, MED16, MED4,
MELK, MET, METTL13, MGME1, MICOS13, MIDEAS, MIER1, MIER2, MIER3, MIS12, MKI67, MLEC, MLF2, MLH1, MLKL, MOGS, MORF4L1, MORF4L2, MPP2, MPRIP, MRE11, MRGBP, MRPS9, MSH2, MSH6,
MTA1, MTA2, MTA3, MTCH2, MTDH, MTHFD2, MTREX, MVP, MYBBP1A, MYG1, MYH10, MYH14, MYH9, MYL12A, MYL6, MYO15B, MYO18A, MYO1A, MYO1B, MYO1C, MYO3B, MYO6, NACC1, NACC2, NAP1L1,
NAP1L4, NARF, NASP, NAT10, NBN, NCAPD2, NCAPG, NCAPH, NCBP1, NCOR1, NCOR2, NDC80, NDUFA8, NDUFS3, NDUFS8, NEDD4L, NELFB, NELFCD, NEXN, NF1, NFIC, NFKB2, NIBAN2, NIP7, NIPBL,
NKX3-2, NME1, NME2, NOLC1, NONO, NOP2, NOP56, NOP58, NPM1, NQO2, NR1I2, NR2C1, NR2C2, NR2E3, NR2F2, NR2F6, NRF1, NRG1, NSF, NSL1, NSUN2, NSUN5, NUAK1, NUCLEOLIN, NUDC,
NUDT21, NUF2, NUMA1, NUP107, NUP153, NUP155, NUP205, NUP37, NUP50, NUP62, NUP93, OGT, OLA1, ORC2, ORC3, OSBPL8, OSGEP, OXCT1, OXSR1, PABPC1, PABPC4, PABPN1, PAK1, PAK4, PARK7,
PARP1, PARP4, PARVA, PARVB, PAWR, PAXIP1, PBRM1, PCBP1, PCBP2, PCF11, PCMT1, PCNT, PDCD6, PDCD6IP, PDHB, PDIA4, PDLIM7, PDPK1, PELO, PELP1, PFDN2, PFDN5, PFDN6, PFKM, PFKP,
PGAM5, PGRMC1, PHB1, PHB2, PHF1, PHF12, PHF21A, PHGDH, PI4KA, PICALM, PIGK, PIK3R4, PIM1, PIMREG, PKM, PKN1, PKN2, PKP3, PLEC, PLK1, PLRG1, PLS3, PMF1, PML, PNKD,
PNN, POGZ, POLD1, POLDIP2, POLE, POLR1A, POLR1C, POLR2A, POLR2B, POLR2E, POLR2H, POLR3D, POLR3E, POP1, PPFIA1, PPIA, PPL, PPM1D, PPM1G, PPP1CA, PPP1CB, PPP1R12A, PPP1R9B, PPP2CA, PPP2CB,
PPP2R1A, PPP2R1B, PPP2R5A, PPP2R5C, PPP2R5E, PPP3CA, PPP6C, PPP6R3, PRCC, PRDX1, PRKAA1, PRKAA2, PRKAB1, PRKAB2, PRKACA, PRKAG1, PRKAG2, PRKCA, PRKCD, PRKCSH, PRKDC, PRMT1, PRMT5, PRP4K, PRPF19,
PRPF3, PRPF4, PRPF40A, PRPF6, PRPF8, PRR14, PSIP1, PSMA2, PSMA4, PSMA6, PSMA7, PSMB1, PSMB4, PSMC1, PSMC2, PSMC3, PSMC4, PSMC5, PSMC6, PSMD1, PSMD11, PSMD12, PSMD13, PSMD2, PSMD3,
PSMD4, PSME3, PSTPIP2, PTBP1, PTBP2, PTBP3, PTK2B, PTMS, PTPN11, PUF60, PUM1, PUM2, PURA, PWP1, PWWP2A, QARS, RAB1B, RAB7A, RACGAP1, RACK1, RAD18, RAD21, RAD50, RAE1, RAF1,
RAI14, RALY, RAN, RANBP1, RANBP2, RANGAP1, RARS1, RAVER1, RB1, RBBP4, RBBP5, RBBP6, RBL1, RBM10, RBM14, RBM15, RBM17, RBM28, RBM39, RBM4, RBM45, RBM7, RBMX, RBP1, RCC2,
RCN2, RCOR1, RCOR2, RCOR3, RERE, RFC1, RFC2, RFC3, RFC4, RFC5, RFX1, RFX5, RHBDD2, RHOT1, RHOT2, RIF1, RING1, RIOK1, RLF, RNF130, RNF17, RNF2, RNF32-DT, ROCK2, RPL10,
RPL10A, RPL11, RPL12, RPL13, RPL13A, RPL14, RPL15, RPL17, RPL18, RPL18A, RPL19, RPL21, RPL22, RPL23, RPL23A, RPL24, RPL26, RPL26L1, RPL27, RPL27A, RPL29, RPL3, RPL30, RPL31, RPL35A,
RPL36, RPL36A, RPL36AL, RPL37A, RPL4, RPL5, RPL6, RPL7, RPL7A, RPL8, RPLP0, RPLP1, RPLP2, RPN1, RPN2, RPS10, RPS11, RPS12, RPS13, RPS14, RPS15A, RPS16, RPS18, RPS19, RPS2,
RPS20, RPS21, RPS23, RPS24, RPS25, RPS26, RPS27, RPS28, RPS29, RPS3, RPS3A, RPS4X, RPS5, RPS6, RPS6KA1, RPS6KA3, RPS6KA4, RPS6KA6, RPS6KB2, RPS7, RPS8, RPS9, RPSA, RRBP1, RREB1,
RRP12, RRP8, RSL1D1, RSU1, RTCB, RUVBL1, RUVBL2, RXRB, S100A11, S100A6, S100A8, S100A9, SACK1H, SAFB, SAFB2, SALL2, SAP130, SAP18, SAP25, SAP30, SAP30L, SART1, SCAF8, SCAI, SCIN,
SCO2, SCRIB, SCYL2, SDF2L1, SDF4, SDHA, SEC22B, SEC23A, SEC23B, SEC24C, SEC31B, SEC61A1, SEC61B, SEH1L, SENP3, SENP7, SEPTIN7, SEPTIN9, SERBP1, SERPINB12, SERPINH1, SETD1A, SETX, SF3A1, SF3A2,
SF3A3, SF3B1, SF3B2, SF3B3, SF3B4, SFI1, SFPQ, SGO1, SGPL1, SHC1, SHMT2, SHOC2, SHROOM3, SIK2, SIK3, SIN3A, SIN3B, SINHCAF, SIRT7, SLC16A1, SLC1A5, SLC25A1, SLC25A10, SLC25A11, SLC25A12,
SLC25A13, SLC25A19, SLC25A21, SLC25A22, SLC25A3, SLC25A33, SLC25A4, SLC25A5, SLC25A6, SLC2A1, SLC39A7, SLC3A2, SLC7A5, SMAD2, SMAD3, SMAD4, SMARCA1, SMARCA2, SMARCA4, SMARCA5, SMARCAD1, SMARCB1, SMARCC1, SMARCC2, SMARCD1,
SMARCE1, SMC1A, SMC2, SMC3, SMC4, SMCHD1, SMN2, SMU1, SNAPC4, SND1, SNRNP200, SNRNP40, SNRNP70, SNRPA, SNRPA1, SNRPB2, SNRPD1, SNRPD2, SNRPD3, SNRPE, SNRPF, SNUPN, SNW1, SNX12, SNX2,
SOS1, SOX2, SP1, SPECC1, SPECC1L, SPEN, SPR, SPTAN1, SPTBN1, SPTLC1, SQSTM1, SREK1, SRP14, SRP19, SRP54, SRP68, SRP72, SRP9, SRPK1, SRPK2, SRPRB, SRRM1, SRRM2, SRSF1, SRSF10,
SRSF11, SRSF2, SRSF3, SRSF4, SRSF5, SRSF6, SRSF7, SSBP1, SSR1, SSR3, SSR4, SSUH2, STAB1, STAG1, STAG2, STAT1, STAT2, STAT3, STAU1, STIP1, STK10, STK24, STK3, STK33, STK4,
STRAP, STT3A, STUB1, SUB1, SUDS3, SUGT1, SUMO1, SUMO2, SUPT16H, SUPV3L1, SURF4, SUV39H1, SUV39H2, SUZ12, SVIL, SYK, SYMPK, SYNCRIP, SYNPO, TAF12, TAF15, TAF1A, TAF1B, TAF1C, TAF1D,
TAF5L, TAF6, TAF9, TAL1, TANC2, TANK, TAOK1, TAOK2, TARDBP, TARS2, TBK1, TBKBP1, TBL1XR1, TBL2, TBL3, TBP, TCOF1, TCP1, TECR, TF, TFG, TFRC, TGM3, THAP1, THOC1,
THOC2, THOP1, THRAP3, TIAL1, TIMM13, TIMM23, TIMM50, TIMMDC1, TLN1, TLN2, TMED10, TMED2, TMED9, TMEM11, TMEM160, TMEM33, TMOD3, TMPO, TNFAIP2, TNIK, TNK1, TNK2, TNPO1, TNRC18, TOMM22,
TOMM70, TOP1, TOP2A, TOP2B, TOPORS, TOX4, TP53, TP53BP1, TPM1, TPM2, TPR, TPX2, TRABD, TRAF6, TRAFD1, TRAP1, TRERF1, TRIM21, TRIM28, TRIP12, TRIP13, TRMT1L, TRMT61A, TRRAP, TRUB1,
TSG101, TTK, TTLL12, TTN, TUBA1A, TUBA1B, TUBA1C, TUBA3E, TUBA4A, TUBB, TUBB1, TUBB2B, TUBB3, TUBB4A, TUBB4B, TUBB6, TUBG1, TUBGCP2, TUBGCP3, TUBGCP4, TUFM, TULP3, TWF1, TWIST1, U2AF1,
U2AF2, U2SURP, UACA, UBA5, UBA52, UBAP2L, UBB, UBC, UBD, UBE2M, UBE2N, UBE2O, UBE2Q1, UBE2S, UBL4A, UBN1, UBR7, UBTF, UCHL5, UGDH, ULK3, UMPS, UNC45A, UNG, UPF1,
UPF2, USF1, USO1, USP10, USP11, USP24, USP39, USP48, USP7, UTP3, UTRN, VASP, VAV2, VAV3, VBP1, VCP, VDAC1, VHL, VIM, VKORC1, VPS33A, VPS33B, VPS36, VPS51, VRK1,
WAPL, WDR1, WDR18, WDR33, WDR36, WDR5, WDR6, WIZ, WRAP53, WRNIP1, XPO1, XPO5, XPO6, XPOT, XRCC5, XRCC6, XRN2, YBEY, YBX1, YBX3, YEATS4, YLPM1, YTHDC2, YTHDF2, YWHAE,
YWHAG, YWHAH, YWHAQ, YWHAZ, YY1, ZBTB2, ZBTB7C, ZC3HAV1, ZC3HC1, ZEB2, ZFP1, ZFP82, ZFPM2, ZGPAT, ZMYM2, ZMYM3, ZMYND8, ZNF195, ZNF217, ZNF227, ZNF264, ZNF274, ZNF280D, ZNF302, ZNF324,
ZNF324B, ZNF326, ZNF45, ZNF460, ZNF462, ZNF483, ZNF512B, ZNF516, ZNF518A, ZNF521, ZNF552, ZNF566, ZNF568, ZNF569, ZNF585A, ZNF585B, ZNF592, ZNF609, ZNF620, ZNF625, ZNF638, ZNF649, ZNF687, ZNF688, ZNF689,
ZNF724, ZNF747, ZNF764, ZNF773, ZNF8, ZNF827, ZNF829, ZRANB2
